Organism: Homo sapiens
Source: MSigDB 2026.2.Hs, GO biological process

Members (5):
- CDA (cytidine deaminase)
- DERA (deoxyribose-phosphate aldolase)
- GDA (guanine deaminase)
- PNP (purine nucleoside phosphorylase)
- XDH (xanthine dehydrogenase)

Set: GOBP_2_DEOXYRIBONUCLEOSIDE_CATABOLIC_PROCESS
2'-deoxyribonucleoside catabolic process
Exact source: GO:0046121
